# Omentum preadipocyte

Organism: Homo sapiens
Source: miEAA, Published cell specific mature

microRNAs (1):
hsa-miR-549a-5p
